Organism: Homo sapiens
Source: miEAA, NPInter precursor

microRNAs (1):
hsa-mir-29c

microRNA set: CTD-2116N17.1
